microRNA set: Gm14047
Species: Mus musculus
Database: miEAA, NPInter precursor

microRNAs (2):
mmu-mir-214, mmu-mir-223
